PMC5011717-srep32976-s4.csv--up
Homo sapiens, Enrichr library Rummagene signatures

Study: PMC5011717
Set type: gene sets mined from supplementary tables of open-access papers
Resource: https://rummagene.com/

Labelled up (412):
ABCA1, ABCA13, ABLIM3, ACOT9, ACSL4, ACSS2, ACVR1B, ADAM9, ADM, AGTRAP, AIM2, AKIRIN2, ALPK1, ANKRD22, ANKRD9, ANXA3, APH1B, AQP9, ARG1, ASAH1, ASAP1, ASGR2, ATG3, ATG7, ATOX1,
ATP6V1D, ATP8B4, ATP9A, B4GALT5, BAMBI, BAZ2B, BCL6, BEX3, BLVRA, BMX, BNIP2, BPI, BST1, C1QB, C1QC, C1RL, C3AR1, C5, CA4, CACNA1E, CALD1, CAMKK2, CAMP, CAPG, CARD19,
CARS1, CASP1, CASP4, CASP5, CAV2, CCNB2, CCR1, CD151, CD177, CDA, CDKN2D, CDS2, CEACAM1, CEACAM21, CEACAM5, CEACAM6, CEACAM7, CEBPA, CHMP5, CKAP4, CKLF, CLEC4A, CLEC4D, CLEC4E, CLEC5A,
CLIC1, CLIC4, CMTM5, CNIH4, COL17A1, COQ2, CORO1C, CPEB3, CR1, CR1L, CREB5, CREG1, CSTA, CTDSPL, CTSA, CTSD, CTSG, CYB5R3, CYB5R4, CYBB, CYBC1, CYSTM1, DACH1, DDAH2, DDIAS,
DDIT3, DEDD, DEFA5, DHRS7B, DHRS9, DNAJC3, DNAJC5, DOK3, DPH3, DPH3P1, DRAM1, DSE, DUSP3, DYNLT1, DYSF, ECHDC3, EGF, EIF4G3, ELANE, ELL2, ELMOD2, ENTPD1, EPG5, EXOC6, F5,
FAH, FAR2, FBXL5, FBXO6, FCER1G, FCGR1A, FCGR1BP, FFAR2, FHIP2A, FHL2, FLVCR2, FRMD3, GADD45A, GADD45B, GADD45G, GAPDH, GAS6, GBA1, GCLM, GMFG, GNAI3, GP6, GPR137, GPR141, GPR84,
GRB10, GRN, GSTO1, GYG1, H1-2, H2AC18, H2AC19, H2AC20, H2AC21, H2AC4, H2AC8, H2AJ, H2BC13, H2BC5, HDAC4, HK3, HMGB2, HP, HPR, HPSE, HTATIP2, IDH1, IFI27, IFI27L1, IFI27L2,
IFI44, IFITM1, IFITM2, IFITM3, IFNGR2, IL18R1, IL18RAP, IL1R2, IL1RN, IRAK3, ITFG1, ITGA2B, ITGAM, ITGB3, JAK2, KCNJ15, KIAA0319L, KIF1B, KIF5B, KLHDC8B, KLHL2, LACTB, LCN2, LGALS8, LHFPL2,
LILRA5, LIMK2, LMNB1, LRRFIP2, LRRK2, LTB4R, LTBR, LTF, LY96, LYRM1, MACIR, MAFG, MAP1LC3B, MAP1LC3B2, MAP3K20, MAPK14, MBOAT2, MCEMP1, MCTP1, METTL9, MFN2, MGAM, MICU1, MIIP, MILR1,
MLKL, MMP8, MMP9, MMRN1, MNDA, MOSPD2, MPO, MRPL44, MS4A4A, MS4A4E, MS4A6A, MS4A6E, MSL3, MSRB1, MSRB2, MT1X, MT2A, MTF1, MTHFD2, MTX1, MUC1, MXD3, MYBPC3, MYD88, MYL6,
MYL9, NAIP, NBN, NDUFAF3, NFKBIZ, NLRC4, NOD2, NRDC, NTNG2, NUDT16, NUP214, NUSAP1, OASL, OLFM4, OLR1, OPLAH, OPRL1, OSCAR, P2RX1, PADI4, PARP9, PDLIM7, PFKFB2, PGD, PGLYRP1,
PHTF1, PIM3, PIWIL4, PLAUR, PLBD1, PLIN3, PLOD2, PLSCR1, PNKD, PPP1R3D, PRKCD, PROS1, PRTN3, PSG1, PSG3, PSG4, PSG6, PSG7, PSG8, PSG9, PSMD4, PSTPIP2, PYHIN1, RAB13, RAB24,
RAB27A, RAB31, RAB32, RALB, REM2, RETN, RHBDF2, RHOT1, RIT1, RNASE2, RNASE3, RNASEL, RNF135, ROPN1L, RRAGD, RSAD2, S100A8, S100A9, SAMD9L, SAMSN1, SAP30, SAT1, SCAND1, SCO2, SCYL2,
SELP, SEMA4A, SEPTIN4, SERPINB1, SERPING1, SH3GLB1, SIAH2, SIGLEC14, SIGLEC5, SIPA1L2, SLC16A6, SLC22A15, SLC22A4, SLC26A8, SLC40A1, SLC49A4, SLC9A8, SLCO3A1, SLK, SLPI, SMARCD3, SMPDL3A, SNTB1, SORT1, SP100,
SPPL2A, SQOR, SRBD1, SRGN, SRPK1, STEAP4, STOM, STX3, SUCNR1, SULT1B1, SYTL4, TADA3, TBC1D2, TBK1, TCN2, TDRD7, TFPI, TGFB1I1, TIMP2, TK2, TLR2, TLR4, TLR5, TLR8, TMEM158,
TMEM165, TMUB2, TNFAIP6, TNFSF10, TNFSF13B, TOR1A, TPM1, TPM4, TPST2, TRAFD1, TREML1, TRIM21, TRIM25, TSHZ3, TSPO, TXN, TYMP, TYMS, UBE2C, UBE2J1, UPP1, USB1, USP32, USP6, VAMP5,
VPS9D1, WDFY3, WIPI1, WSB1, XK, YIPF1, ZDHHC12, ZDHHC19, ZDHHC3, ZNF438, ZNFX1, ZSWIM6
